Disease: Guttmacher syndrome
Species: Rattus norvegicus
Database: Rat Genome Database disease ontology annotations
Description: A syndrome characterized by preaxial deficiencies of the hands and feet, postaxial polydactyly of the hands, and hypospadias that has material basis in heterozygous mutation in the HOXA13 gene on chromosome 7p15.2.
Identifier: DOID:0111544
Synonyms: autosomal dominant preaxial deficiency, postaxial polydactyly, and hypospadias; preaxial deficiency, postaxial polydactyly and hypospadias; preaxial deficiency-postaxial polydactyly-hypospadias syndrome
Parent terms: is a autosomal dominant disease; is a hypospadias; is a syndrome; is a Postaxial Polydactyly; is a Preaxial Polydactyly; is a Multiple Abnormalities
Evidence codes: ISO sequence orthology

Genes annotated directly (1):
- Hoxa13 (homeo box A13): ISO from OMIM; ISO from CTD PMID:24239177; ISO from ClinVar PMID:25741868
